Factor: CDK8 (cyclin dependent kinase 8)
Species: Homo sapiens
Database: ChIP-Atlas target genes
Method: ChIP-seq peaks within 1 kb of the transcription start site, averaged over public experiments; at most 1,000 genes are listed

Genes ranked by mean peak score (1000):
KMT2A, WDR74, SCNM1, LYSMD1, POLDIP3, ZNF76, GBA1, SNX12, C12orf57, FEM1A, ING4, C19orf53, AP2S1, SKIC2, NELFE, SIRT4, UCKL1, SLX1B, SLX1A, BOLA2B, BOLA2, SSBP2, USE1, ZNF317, BOLA2-SMG1P6,
TMEM101, TTI2, NUDT13, PHF12, CLPB, RPS7, S100A2, SMARCD2, MRPL34, DDX39B, TSSK6, NDUFA13, IFRD2, RPL32, TOR1AIP1, MTRNR2L8, CRTC2, DDX23, PARP2, NKIRAS1, NDUFS3, KBTBD4, CHMP4B, HSPE1-MOB4, HSPE1,
HSPD1, EIF2D, ST3GAL2, MRPL24, HEXIM2, ZC3H6, RPL12, LRSAM1, MTRNR2L2, H4C15, H4C14, KBTBD6, HIKESHI, RPL24, TMTC3, CEP290, RPS3, STRIP1, SUGP1, MAU2, H4C12, SRSF3, KANSL3, TMEM115, TBL3,
RPS6, CDK12, MMACHC, CCDC163, GABPB2, PAFAH2, BMS1, FZD1, DNAJB2, LAMP1, NUDCD1, TBL1X, GSPT1, MRPL44, RCAN1, BANP, CALR3, C19orf44, PRCC, RPL37, H4C3, TSNAXIP1, RANBP10, DYNC2I2, CD2BP2,
PPP6R1, GTF2H4, PRRG2, NOSIP, H4C11, GATB, TRIP4, BLOC1S5, OGDH, SLC67A1, RPS27, ZNF143, DNAJB4, RPL11, TM6SF1, VCPIP1, C8orf44-SGK3, ZNF384, SSBP1, SMG5, MICU2, CALCOCO1, RPL6, DCP1A, ZBTB4,
POLR2A, TMEM242, CLTC, RPS20, SUPT5H, NME1-NME2, NME1, MTF2, STAT1, UFD1, CDC45, RPL29, BTRC, COQ9, CIAPIN1, INTS9, HMBOX1, RPS19, SNRPB, RPL27, RBL1, SRSF7, NDUFS7, WASHC2A, PANK4,
TMEM208, FBXL9P, RPL17-C18orf32, RPL17, DPY19L4, MED15, DSTYK, DDX50, PPRC1, METTL3, C6orf89, SIRT2, NFKBIB, WDR46, PFDN6, THAP1, ABHD2, ATP13A1, POLR2M, SOX6, STK40, CHCHD5, RPL15, STAT3, AP1G1,
KRR1, SNRPB2, MDM4, SRCAP, LOC730183, EPC1, UNK, CCNL1, NUF2, PPP1R12B, EEF2, NTAN1, COX7C, UFC1, MAF1, FOXA3, SF3B5, SYMPK, SCYL3, PHB1, SNRPE, MTMR9, INO80C, POLR2J3, KBTBD7,
UBQLN4, LAMTOR2, ZNF850, CCDC174, NBN, PEX3, ADAT2, SMG8, RPL26, ATF3, NFYC, RBBP5, NACA, NOP14, GRK4, RPL10A, CWC25, FASTKD2, PREPL, CAMKMT, WASHC2C, TCEA2, CIAO3, CTU1, SPRED2,
H1-2, PNKD, RPS3A, CRADD, CCAR2, CCDC59, VIPAS39, AHSA1, SF3A3, TTC33, RPL5, ERLIN2, DDX49, COPE, RACGAP1, DEDD, HMGB1, TM2D1, HSP90AB1, USF1, MAF, KNTC1, AURKAIP1, VPS52, RPS18,
BOD1, EIF3E, PBLD, HNRNPH3, TOR1A, MED23, ZNF444, WDPCP, MDH1, XPO6, FUS, JOSD2, RPS28, NDUFA7, PHF5A, ACO2, RPL7A, MED22, DYNC1I2, AAMP, RPS15A, RPL23, MPDU1, LOC100996842, WBP1L,
CACYBP, ZNF225, VPS50, HEPACAM2, UBB, TEPSIN, NDUFAF8, RIMOC1, YJU2, UBE3B, ZNF420, ZNF609, ANKRD40, SCRIB, CTNNB1, RPL38, USP3, CCDC90B, INTS12, GSTCD, CD63, ZNF226, STYXL1, GTF3C3, DFFA,
PEMT, TSSC4, PAXBP1, MICOS13, HSD11B1L, LARS1, TFPT, PRPF31, RPS14, DENR, ZC3H11A, ZNFX1, PPP4R3B, DNAJB12, MRPS31, TRUB1, NOLC1, WDR81, RPL13A, TAF2, C11orf58, GFUS, RPS15, RNPS1, ZBTB45,
SERBP1, ASPSCR1, ZNF180, LY6K, IPPK, RPL8, USPL1, UBA52, ZSCAN22, VPS33A, USP54, GTF2H3, EIF2B1, IDH3B, RPLP0, CAPS2, IFTAP, BRF2, NUDCD3, PGBD4, EMC7, DCAKD, C1orf159, ALG10B, CDCA7,
FBXL19, SUGT1, SLC39A7, RXRB, PES1, FANCD2, RPL34, BOLA1, ZNF268, HSPH1, CALM1, USP48, FASTKD1, NMT1, HNRNPUL1, TM9SF4, CDKN1A, E2F3, ASH2L, NOL11, BRWD1, NR1H3, ACP2, RPL3, IKBKG,
KLHL20, RMND1, DCPH1, RBM34, C1orf174, YWHAE, SF3B6, FAM228B, SLX4IP, TTC13, APOL2, SIX5, AP2M1, COPS7B, RPL41, RCOR3, RPL35A, DRC9, SLC39A9, ERH, ATXN7L2, OGA, CYBC1, SLC7A11, H2BC26,
H2AC25, JRK, UBR2, EIF1AD, BANF1, SNX16, RIC8B, TRIAP1, SASS6, TMEM59, WASF1, CDC40, TM9SF1, PSMF1, FAM222A, SF3B3, COG4, RPL31, MRPS18C, HELQ, GPATCH3, FLOT1, KHDC4, MIA3, SPRYD4,
NPRL2, CYB561D2, SLC3A2, TRIM38, RPS8, PARP10, AKIRIN2, RPL23A, VPS16, SHLD1, PCED1A, ZNF106, IRF2, TFAP4, RNF187, STAT2, PABPC1, RAB1A, INVS, ERP44, OS9, ADPRHL1, SEPTIN7, KCTD5, TSC2,
NTHL1, MAD2L1BP, CCDC124, UCHL5, RO60, TMEM222, NOL8, CENPP, RPS26, RPS6KB2, UQCC4, GTF3C6, AQR, ABCB6, ORMDL3, ISY1-RAB43, ISY1, RPL27A, DR1, HIF1A, MARS1, ARHGAP9, MRPL1, AHCYL2, PSMD8,
SFSWAP, TJP3, SMARCAL1, E2F6, MRPL3, VPS4B, RPS2, S100A13, KLLN, EIF2B5, CASP7, ZNF26, GTF2IRD2B, PTPN11, YIPF2, TIMM29, PCIF1, KEAP1, WARS2, PPIL4, USP30, DENND4B, BORCS7, KMT2B, DBR1,
BRIX1, AMD1, SNRNP35, MRPS23, ZNF140, ELOC, SPHK2, RPL18, ADGRL1, CHTOP, RBM8A, LEMD2, NDUFB5, MRPL47, MTFR2, COPS4, SPNS1, MAN2C1, TOPORS, TZMP1, TRIB1, ZBTB37, IBA57, C12orf43, GALK2,
COPS2, CLDN12, PHB2, ANAPC5, ZNF235, STX6, BUB1B, SEC24C, ADPRS, RFFL, CTDSP2, ILF3, CAND1, MAST2, COQ5, SEC22B, TAF6, CNPY4, ZFAND3, NDRG1, TUBGCP3, MFF, UQCC6, BACH1, IQCH,
AAGAB, COMMD9, RRP15, WWOX, H2AC15, LMAN2, GPR108, RPRD2, SMUG1, MCL1, LAX1, DYNLT2, ERMARD, PPP1R11, CDK5RAP2, TMCO1, COX7A2, FBXO46, ADAR, ZNF605, PRR14, NCOA5, GPR137, H2BC15, CWC22,
TYW2, MAP3K7, TIMM13, PSMD11, AP3S2, PUF60, AGXT, EEF1A1, OPA1, PRRC2A, NUP107, ZFYVE1, TRAF7, VTA1, NMBR, EPC2, UTP3, SUMF1, KAT7, HSPA8, ZBTB17, TPM3, SLC35B4, NOP16, HIGD2A,
PTEN, ACTR3, MEMO1, GPBP1, NOC4L, EIF3D, DDX51, WASHC5, SLC33A1, RPF2, NSMCE2, ERCC6L2, FKBP1A, ATR, STX18, ZC3HC1, TIGD5, EEF1D, MRPL21, IGHMBP2, AP2B1, SNX17, EIF2B4, CXXC1, PSMB4,
GLYCTK, TPT1, NFKBIL1, ATP6V1G2, H2BC12, H2AC12, DARS2, CENPL, ZNF207, NUDT15, MITD1, UBL7, PSMB1, ZCCHC4, MRPS18B, ZNF165, DHX8, TAS1R1, NOL9, ISG20, COX16, RPS12, WDFY1, NDUFS2, CARD8,
CDC25C, NSFL1C, ITFG2, TMEM94, RPIA, PDE12, XPC, MYO9B, LSM3, HAUS8, EIF3F, METTL1, EEF1AKMT3, HMGCL, CDK5RAP1, ATP5MF-PTCD1, ATP5MF, MRPL45, TMBIM4, TRMO, PRKCSH, ODAD3, SMN2, SMN1, TBP,
OAZ3, MRPL9, POLG, MRPS16, SRSF2, MFSD11, CCDC77, SASH1, BROX, AIDA, ZBTB40, ERCC5, SPIDR, SLX9, NAGK, MT2A, FAM168A, TACO1, MOB4, TPRA1, SNRPC, NCLN, C8orf33, SLMAP, WDR11,
KMT2D, FASTKD4, SRSF1, SDF4, B3GALT6, ARMH3, PCID2, CUL4A, TMEM18, TEFM, CSTF1, AURKA, ING3, MRPL27, EME1, TNRC6B, EIF4A2, STX16, MED1, ZNF785, RRM1, ZNF2, COPS7A, TVP23B, ZNF169,
TXNIP, TFEB, GGA1, TBPL1, NIBAN2, IST1, NFX1, SMG7, RBM28, INTS10, LNPEP, NUFIP2, TTC23, NRBF2, LRRC28, PPP1CC, CSTF2T, ATAD2, ZNF408, ARHGAP1, PTBP1, H3C2, POR, TACC1, UBE2D3,
VPS45, CSNK1D, ZNF558, EDEM2, PLEKHM3, PSMB5, PRDX1, C19orf48P, SRSF10, ZKSCAN1, PPP2R5B, MCOLN1, TMEM127, CIAO1, COMMD4, MTCH1, RPL18A, CSDE1, TGOLN2, LSG1, SNRPD3, GUCD1, TYROBP, TAF13, WDR87,
TMEM186, SIPA1L3, PMM2, DNTTIP2, OVCA2, CARS1, DGAT1, GADD45B, ZNF518A, SEC14L1, RIOK2, DRG2, PCM1, BTG1, ZFC3H1, THAP2, PEX12, PDE8A, MTBP, MRPL13, DDX59, RPS5, TUT1, PSMD4, ELOB,
CCNC, PTGS2, VMA12, POLDIP2, PSMC4, PWP1, ALG10, ZNF524, UHRF2, FIZ1, BCLAF1, SYT7, SZRD1, SDE2, PRDM10, WDR53, TMBIM6, FBXO45, TCF3, ZNF335, TATDN3, NSL1, MDM2, ERGIC2, N4BP2L2,
TNFAIP1, IFT20, RBM5, PEX26, MRPL40, HIRA, RPL37A, RAB7A, XAB2, KDM5C, ZNF627, MON1B, MCM5, MAPKAPK5, PSMA1, MRPL48, WASHC4, DHPS, RPL21, RBSN, RAB30, POMZP3, NCSTN, COPA, ATF4,
TBC1D17, DESI2, AKT1S1, ATP5F1B, TAF8, MTRFR, PPP1R15B, DUSP10, NUP214, MMUT, CENPQ, PUM3, RPTOR, RPSA, CCNI, MAFA, SPTLC1, IPO4, CCDC137, ZFYVE19, NUP153, DNAJC17, COG3, SELENOH, ESCO1,
VPS13B, ZMAT2, DPP9, IFIT2, CREM, SNRPD1, MTRF1, MAP1LC3B2, ANKRD17, AARS2, MRPS15, RPL13, MAGOHB, SCAMP3, KDSR, GHITM, MRPL39, SLC25A45, SLC38A2, SLC24A1, INTS14, TFRC, AAR2, SMIM10L1, PRH1-TAS2R14,
TAP2, TBC1D14, SRSF6, WDR83OS, WDR83, TOMM6, GDI2, SLF2, SAR1B, MTIF2, RBCK1, MRPS14, TATDN1, NDUFB9, ZNF451, VIRMA, KMT2C, RAD51AP1, FERRY3, VAMP7, ZWILCH, RPL4, DDX17, GPATCH4, UBIAD1,
PALB2, DCTN5, PMF1-BGLAP, PMF1, GRWD1, FNBP4, LLPH, LIN37, HDAC4, TMEM41A, ADPGK, PSMD5, H4C2, C2orf42, PCBP1, POLR2C, KANSL2, INO80B, GMPPA, STK25, RPS16, MRPS22, DNAJA3, RPGRIP1L, FTO,
ZNF668, ZNF646, ZER1, COXFA4, MARCHF7, DYNLT4, BTBD19, SLC35E2B, MDC1, PTGES3, CIC, MRPL54, KLHL12, FAM53C, H2AX, FAM135A, RPL22L1, H4C5, IPO7, CYB561A3, CLK1, RPL36, RGPD2, RGPD1, RPL7,
RDH10, HPS5, GTF2H1, TSR3, INSR, GNPTG, RMDN3, PPP2R1A, PIP4K2B, GTF2B, RITA1, DDX54, COMMD1, CDK8, NDUFAF1, SECISBP2, FRG1, PNPLA6, ETF1, WHR1, DXO, RSU1, ZNF260, GARS1, IKZF5
